Skin - Not Sun Exposed (Suprapubic) Male 30-39
Homo sapiens, Enrichr library GTEx Tissues V8 2023

Set type: genes expressed above or below average in a tissue or tissue sample
Resource: https://gtexportal.org/home/

Up-regulated or higher (100):
KRT1 KRT77 EFNA3 CRX KLC3 GNAT1 MLANA CCL27 PPP1R14C PARD6G KRTDAP IRX4 CARD18 DCT CLDN1 ELOVL3 IL20RB RHO CDX4 COL17A1 HR ARHGEF19 SDC1 BNIPL IL20RA
LIPK GJB3 KLF4 KRT14 LAMB4 CASP14 TYR ACSM6 DMKN AHNAK2 TNS4 DEGS1 PNLIPRP3 TNFRSF19 TNFRSF18 LGALSL LRIT2 SACK1C ATP6V1C2 AIPL1 CALML5 IFFO2 LGALS7B KRT80 TET3
CPA4 DCD TMEM254 TMEM45A SPTSSB ADGRF4 TFAP2A KCNK7 ABCA12 BPIFC CERS3 KRTAP20-2 SPTLC3 CST6 CDHR1 GNGT1 LIPM NIPAL4 C1orf74 SDR42E1 SERPINB5 KCNJ18 GAN KRT84 LYPD6B
ACER1 AADACL2 GJB4 COL7A1 SPINT3 PLA2G4F LY6G6C BLMH NKPD1 ZNF273 THEM5 ABHD12B PLA2G2F PKP1 ACAD9 KRT79 RORA MFSD2A IRX3 WFDC5 RBP3 TAS1R2 WNT16 POU2F3 DSC3
